Organism: Arabidopsis thaliana
Source: Gene Ontology annotations
Aspect: biological process
Evidence codes: IBA biological aspect of ancestor; ISS sequence or structural similarity

Genes annotated directly (3):
- AT5G08180 (Ribosomal protein L7Ae/L30e/S12e/Gadd45 family protein): involved in, ISS; IBA
- NAP57 (homologue of NAP57): involved in, IBA
- NOP10 (nucleolar RNA-binding Nop10p family protein): involved in, IBA

Further genes annotated to more specific terms (10):
AT1G56345, AT1G76050, AT1G78910, AT3G03920, AT3G19440, AT3G52260, AT4G21770, AT5G10070, AT5G18180, AT5G51140

GO term: rRNA pseudouridine synthesis
The intramolecular conversion of uridine to pseudouridine in an rRNA molecule.
Identifier: GO:0031118
Parent terms: is a rRNA modification; is a pseudouridine synthesis
Child terms with annotated genes: snoRNA guided rRNA pseudouridine synthesis (2); enzyme-directed rRNA pseudouridine synthesis (8)
